# DNA damage response, signal transduction by p53 class mediator

Organism: Xenopus tropicalis
Source: Gene Ontology annotations
Aspect: biological process
Evidence codes: IBA biological aspect of ancestor; IEA electronic annotation; ISS sequence or structural similarity

A cascade of processes induced by the cell cycle regulator phosphoprotein p53, or an equivalent protein, in response to the detection of DNA damage.

Genes annotated directly (6):
- batf (basic leucine zipper transcription factor, ATF-like): acts upstream of or within, ISS
- chek2 (checkpoint kinase 2): acts upstream of or within, IEA
- foxm1 (forkhead box M1): involved in, IBA
- fzd7 (frizzled class receptor 7): involved in, IBA
- rps6ka6 (ribosomal protein S6 kinase A6): involved in, IBA
- usp10 (ubiquitin specific peptidase 10): acts upstream of or within, ISS

Identifier: GO:0030330
Parent terms: is a signal transduction in response to DNA damage; is a signal transduction by p53 class mediator
